GO term: egg chorion
Species: Drosophila melanogaster
Database: Gene Ontology annotations
Description: A protective, noncellular membrane that surrounds the eggs of various animals including insects and fish.
Identifier: GO:0042600
Parent terms: is a external encapsulating structure
Child terms with annotated genes: chrorion micropyle (1)
Aspect: cellular component
Evidence codes: IC inferred by curator; IDA direct assay; IEA electronic annotation; IGC genomic context; IMP mutant phenotype

Genes annotated directly (41):
- CG1077 (uncharacterized protein): located in, IC PMID:21637834
- CG11381 (uncharacterized protein): located in, IDA PMID:16515779
- CG12398 (uncharacterized protein): located in, IDA PMID:16515779
- CG12517 (uncharacterized protein): located in, IC PMID:21637834
- CG12716 (uncharacterized protein): located in, IC PMID:21637834
- CG13083 (uncharacterized protein): located in, IDA PMID:16515779
- CG13084 (uncharacterized protein): located in, IDA PMID:16515779
- CG13113 (uncharacterized protein): located in, IGC PMID:21637834
- CG13114 (uncharacterized protein): located in, IDA PMID:16515779
- CG13299 (uncharacterized protein): located in, IC PMID:21637834
- CG13998 (uncharacterized protein): located in, IGC PMID:21637834
- CG14187 (uncharacterized protein): located in, IC PMID:21637834
- CG15570 (uncharacterized protein): located in, IDA PMID:16515779
- CG15571 (uncharacterized protein): located in, IGC PMID:21637834
- CG15721 (uncharacterized protein): located in, IC PMID:21637834
- CG31661 (uncharacterized protein): located in, IGC PMID:21637834
- CG31926 (uncharacterized protein): located in, IGC PMID:21637834
- CG31928 (uncharacterized protein): located in, IDA PMID:16515779
- CG32642 (uncharacterized protein): located in, IC PMID:21637834
- CG4009 (uncharacterized protein): located in, IDA PMID:16515779
- CG4066 (uncharacterized protein): located in, IC PMID:21637834
- Cp15 (Chorion protein 15): is active in, IC PMID:24109603 | located in, IEA
- Cp16 (Chorion protein 16): is active in, IC PMID:24109603 | located in, IEA
- Cp18 (Chorion protein 18): is active in, IC PMID:24109603 | located in, IEA
- Cp19 (Chorion protein 19): is active in, IC PMID:24109603 | located in, IEA
- Cp36 (Chorion protein 36): is active in, IC PMID:24109603 | located in, IDA PMID:27752139
- Cp38 (Chorion protein 38): is active in, IC PMID:24109603 | part of, IMP PMID:30382186
- Cp7Fa (Chorion protein a at 7F): is active in, IC PMID:24109603 | located in, IC PMID:3091430; IGC PMID:3091430
- Cp7Fb (Chorion protein b at 7F): is active in, IC PMID:24109603 | located in, IC PMID:3091430; IGC PMID:3091430
- Cp7Fc (Chorion protein c at 7F): is active in, IC PMID:24109603; IC PMID:3091430; IGC PMID:3091430
- dec (defective chorion): located in, IDA PMID:10985863; IDA PMID:3378704; IEA
- Ilp8 (Insulin-like peptide 8): located in, IC PMID:21637834
- Muc12Ea (Mucin 12Ea): located in, IC PMID:21637834
- Muc4B (Mucin 4B): located in, IGC PMID:21637834
- Mur11Da (Mucin related 11Da): located in, IC PMID:21637834
- Mur2B (Mucin related 2B): located in, IDA PMID:16515779
- psd (palisade): located in, IDA PMID:16515779
- Pxd (Peroxidase): located in, IDA PMID:15979004
- Swim (Secreted Wg-interacting molecule): located in, IDA PMID:16515779
- Vm26Ac (Vitelline membrane 26Aac): located in, IDA PMID:16515779
- Vm32E (Vitelline membrane 32E): located in, IDA PMID:11683415

Further genes annotated to more specific terms (1):
- ck (crinkled)
